# amino-acid betaine catabolic process

Organism: Xenopus laevis
Source: Gene Ontology annotations
Aspect: biological process
Evidence codes: IEA electronic annotation

The chemical reactions and pathways resulting in the breakdown of any betaine, the N-trimethyl derivative of an amino acid.

Genes annotated directly (1):
- bhmt.L (betaine--homocysteine S-methyltransferase L homeolog): acts upstream of or within, IEA

Identifier: GO:0006579
Synonyms: betaine breakdown; betaine catabolic process; betaine catabolism; betaine degradation
Parent terms: is a amino-acid betaine metabolic process; is a modified amino acid catabolic process
